Organism: Danio rerio
Source: ZFIN single-gene phenotypes, by affected structure or process
Aspect: biological process

Genes whose perturbation gives this phenotype (1):
- mib1 (MIB E3 ubiquitin protein ligase 1): (absent) mib1<ta52b/ta52b> ZDB-PUB-990105-2

Phenotype: cristae formation
The assembly of cristae, the inwards folds of the inner mitochondrial membrane.
Identifier: GO:0042407
Parent terms: is a inner mitochondrial membrane organization
